inositol-polyphosphate 5-phosphatase activity
Drosophila melanogaster, Gene Ontology annotations

Catalysis of the reactions: D-myo-inositol 1,4,5-trisphosphate + H2O = myo-inositol 1,4-bisphosphate + phosphate, and 1D-myo-inositol 1,3,4,5-tetrakisphosphate + H2O = 1D-myo-inositol 1,3,4-trisphosphate + phosphate.

Identifier: GO:0004445
Parent terms: is a inositol trisphosphate phosphatase activity
Child terms with annotated genes: inositol-1,4,5-trisphosphate 5-phosphatase activity (1)
Aspect: molecular function
Evidence codes: IBA biological aspect of ancestor; IEA electronic annotation; IMP mutant phenotype

Genes annotated directly (2):
- 5PtaseI (Inositol polyphosphate-5-phosphatase type I): enables, IMP PMID:15322119; IEA; IBA
- Ocrl (Oculocerebrorenal syndrome of Lowe): enables, IEA

Further genes annotated to more specific terms (1):
- Synj (Synaptojanin)
